Organism: Homo sapiens
Source: TISSUES (Jensen lab), knowledge channel; confidence from 1 to 5
Aspect: BrendaTissueOBO

Genes annotated directly (2):
- FADS2 (fatty acid desaturase 2): confidence 4, UniProtKB-RC
- KRT7 (keratin 7): confidence 4, UniProtKB-RC

Term: squamous epithelium
Epithelium composed of flattened platelike cells.
Identifier: BTO:0002072
Parent terms: is a epithelium
Child terms with annotated genes: mesothelium (2)
